# Melanoma

Organism: Homo sapiens
Source: miEAA, miRWalk Diseases mature

microRNAs (26):
hsa-let-7a-5p, hsa-let-7b-3p, hsa-let-7b-5p, hsa-miR-101-3p, hsa-miR-137-3p, hsa-miR-148b-5p, hsa-miR-153-3p, hsa-miR-155-5p, hsa-miR-182-5p, hsa-miR-193a-3p, hsa-miR-193b-3p, hsa-miR-196a-5p, hsa-miR-205-5p, hsa-miR-210-3p, hsa-miR-211-5p, hsa-miR-221-3p, hsa-miR-222-3p, hsa-miR-34a-5p, hsa-miR-518a-5p, hsa-miR-532-5p, hsa-miR-582-5p, hsa-miR-661, hsa-miR-7-5p, hsa-miR-876-3p, hsa-miR-892b,
hsa-miR-9-5p
